H1L.ap
Caenorhabditis elegans, WormBase anatomy annotations

post-embryonic cell of pedigree H1L.ap

Identifier: WBbt:0007147
Parent terms: is a post-embryonic cell

Genes expressed here (1):
- lon-3 (Cuticle collagen lon-3): WBPaper00005272
